positive regulation of autophagy of mitochondrion
Drosophila melanogaster, Gene Ontology annotations

Any process that activates or increases the frequency, rate or extent of mitochondrion degradation by autophagy.

Identifier: GO:1903599
Synonyms: up regulation of mitophagy; up-regulation of mitophagy; upregulation of mitophagy
Parent terms: is a positive regulation of autophagy; is a regulation of autophagy of mitochondrion
Regulates: positively regulates autophagy of mitochondrion
Child terms with annotated genes: positive regulation of mitophagy (11)
Aspect: biological process
Evidence codes: IGI genetic interaction; IMP mutant phenotype

Genes annotated directly (3):
- Atg7 (Autophagy-related 7): involved in, IMP PMID:23509287
- park (parkin): involved in, IMP PMID:23509287; IGI with Pink1 PMID:27906179
- Pink1 (PTEN-induced putative kinase 1): involved in, IGI with park PMID:27906179; IMP PMID:27906179

Further genes annotated to more specific terms (10):
- CanA1 (Calcineurin A1)
- CG6878 (uncharacterized protein)
- fbl (fumble)
- hpo (hippo)
- Miga (Mitoguardin)
- ntc (nutcracker)
- Pdzd8 (PDZ domain containing 8)
- Sod1 (Superoxide dismutase 1)
- Sod2 (Superoxide dismutase 2 (Mn))
- Ubc6 (Ubiquitin conjugating enzyme 6)
